Gene set: HEL HAEMATOPOIETIC AND LYMPHOID TISSUE TenPx23
Species: Homo sapiens
Database: Enrichr library CCLE Proteomics 2020
Set type: proteins with high abundance in a cell line or tissue by mass spectrometry
Resource: https://portals.broadinstitute.org/ccle

Genes (1061):
MAP4K2, SRSF11, YDJC, THYN1, F5, GLI2, SART1, TRAFD1, BMP2K, RASGRP2, RETN, MYZAP, CBX3, STXBP6, WASH6P, PDCD5, PTRHD1, MTMR14, ASPM, GMNN, RAVER1, CRTC3, FCGR2A, NEK2, ZC3H15,
PMF1-BGLAP, UROS, DOK2, MEX3C, TBC1D4, RPLP2, MYCBP2, NFKBIB, RPS5, HIRIP3, C9orf85, C2orf76, HOXB9, BIN2, NUFIP2, CHN1, DDT, STAT5A, KAT8, MAPDA, DCTN6, LARP4B, BTK, CZIB, RAD51AP1,
CWC15, SELENBP1, MTMR10, UBQLN3, SH3BGRL3, VPS37A, LSM14B, SCYL2, PRRC2A, YRDC, DENND4C, PRAM1, RASAL3, HSPE1, PFDN6, DOK1, DENND1C, EHD3, WBP11, MTURN, PPM1F, DCTN2, CLEC11A, BORA, ANKRD49,
CAMKMT, NDUFS8, KHDC4, YAF2, PIEZO2, MYH10, CALB2, GRB10, ALKBH3, DISC1, BRDT, ZNF418, HBS1L, NDUFS4, NUDT5, KSR1, TRIR, DMTN, PCMT1, PTER, MYB, HEMGN, MAST4, PDAP1, SZRD1,
MBD1, GATD3, CRACD, ATF4, CCDC28A, TGIF2, PDLIM5, GCSAML, TXLNA, DAP, EPS15, UBE2G2, HMGXB3, APBB1IP, MCPH1, FGFR1OP2, ADGRE2, SNRNP27, ZNF184, CBLL1, CCDC174, RTN1, GPATCH3, SUFU, EPB41,
LSM14A, RAB6B, TAGLN2, RAMAC, CNRIP1, LUC7L3, PMF1, CARMIL2, RECQL4, RWDD4, KMT2D, DNAJB1, AHDC1, UPF3B, RRP36, BICRAL, ANKRD35, DIP2A, LAIR1, E2F3, CTCF, LPL, PAK3, PLAGL2, PCNP,
EEF1A1, YOD1, KIF24, PTPN6, WWC2, SLC7A6OS, DENR, LMCD1, HELZ, SPAG7, C1orf52, TADA3, FCER1G, ATF1, UFM1, C1orf174, GLRX, KIZ, EIF1AY, POLR1H, CD84, EDARADD, BLOC1S3, BLOC1S6, ZNF609,
ARHGEF38, ZPR1, GPHN, ELANE, MCRIP2, DCP1A, RNASE6, LARP1, CSK, VSIR, MYO1F, RBM6, SMAD2, ENO3, CASP3, RPL29, UBE2V2, MZT1, LYPLA2, ZC3H10, NAA80, CSTB, GFI1B, HEMK2, AZU1,
SRSF2, TUT4, CTTNBP2, SUMO2, CHD9, ZMAT2, PRTN3, SRSF3, ESD, ANP32B, GNL1, WBP2, TAF6, SCAND1, RUNX1, ZRSR2, ACTMAP, ANAPC2, PLPBP, CCDC69, LAMTOR5, CAPN15, ITGAX, HDAC5, ZNF574,
TROAP, CNBP, NOS3, VAPA, ABRACL, CDV3, ENO2, PPA1, EEF2K, CMIP, WASF1, MNDA, TPM3, RNF41, CNST, TNIK, PPIG, STRN, MBNL1, RNASEH2A, CCS, ATP5PD, TRAF3, JAK2, EVL,
UNC13C, HPN, KLHDC2, FYB1, SWSAP1, C1orf122, ASH2L, ZNHIT6, EIF2B5, C15orf40, ZNF597, ITPA, E2F4, INO80E, GSTM1, RWDD3, ARL15, CMBL, SAMSN1, POLR2J, LSM12, ARRB1, CIAO2B, VWA5A, NELFE,
EDC3, WDR37, STRN4, CHMP4B, FAH, LDB1, RNASEH2C, UBE2L3, PARP1, STMN2, RNF113A, TRPC4, SNX3, PEBP1, RNF220, ZFAND6, NCK1, MTFR1L, MYO18B, PPP1R9B, ZNF207, ELF1, SDCCAG8, NFYA, TPT1,
QRICH1, TCEA1, NCKAP5L, ZNF629, CHEK1, ESAM, NHP2, EIF6, SRRM1, ZNF521, CCDC9, ATXN7L3B, RPAP3, MRPL54, SERBP1, PPP1R8, LATS1, BACH1, POLR1D, DAZAP1, FAM117A, PRUNE1, FOXJ3, CFL1, PIGH,
OTUD6B, SNX11, C2orf68, PIN1, FAM222B, RPS15, SNCA, GPALPP1, LSM1, UTP14A, UBE2L6, CFAP298, MPST, NCAPH, SNX14, PAXX, BAHD1, TXNL1, LTV1, TOPORS, POLR2M, STIL, BAZ2B, UNK, EXOC3L2,
AKAP8, OTUD5, NCOA6, GRIP1, C8orf33, ADA2, DNAJC24, RPL36, CUEDC2, METTL1, NFATC3, UBE2F, GRK6, PRKAB1, RPS28, SMNDC1, CHFR, CCDC88B, AMPD2, APOA4, HBG1, GATA2, PEPD, TSC22D4, AK3,
HBE1, ANAPC16, ZNF250, TFPT, HCK, TRMO, PPP1R11, MBD3, TSEN2, ADCY3, UBE2A, KAZN, ACOT11, RNF7, MEIS2, NFYB, LRRC47, MED10, CTSG, LIN37, FHIT, GPATCH11, LIN28B, UBE2M, PAFAH1B3,
MMP16, DOCK1, CPNE1, GLUL, BRPF3, SLC43A3, NUDCD2, CD37, SNW1, GMPR, EAF2, GMFB, BUB1, MPP1, DYRK1A, PSTPIP2, RELT, SNAP29, HSF1, SMARCA2, ZNF410, MVB12A, MEF2A, TAB2, PLIN3,
GTF3A, RNH1, SH3GLB1, MRFAP1, NUDC, MED19, MAPK14, NDUFV2, CCDC59, PPIE, PLCB2, NBEAL2, TAL1, ANK1, KCMF1, TPX2, CELF2, NFKBIE, GFI1, MSL3, ZSCAN26, NOSIP, TSLIG2, SH3BGRL, INPP5D,
ATXN2, ABI1, LIPT1, LILRB4, SAP30, CUTA, PRCC, SOD1, PPCDC, C19orf25, ZFPM1, THEMIS2, YARS1, CARD8, RNASE1, GADD45GIP1, IRF2, SIKE1, CA1, HSPA8, SORBS1, C9orf78, BANF1, KHSRP, RREB1,
NDUFA5, ZFAND2B, WDR53, ARHGAP25, DNAJC9, MATK, MTSS1, HHEX, GPBP1L1, POLR2I, ACTG1, HDGF, DTNBP1, SSU72, FAM117B, LSM3, HDAC7, BRIP1, SKAP2, BLVRB, WASF2, PTP4A2, ANKHD1, DNAJC8, LYPLA1,
BRAP, PRKD2, GORASP2, GTF2F1, PGPEP1, WNK1, LAPTM5, FHL2, GLI4, FDX2, LRRC75A, RANBP1, ARPP19, ZNF830, GTF2B, NOL12, HPGDS, C11orf96, NUTF2, PASK, FRRS1, NOAZFP, TAF8, MAPKAPK3, METAP1D,
TXNDC17, AGFG1, FANCB, NFATC2, SRSF1, PAFAH1B2, KNL1, STMN4, PUSL1, KIT, RAB44, SULT1A3, DNAH2, ZC3H8, LYAR, TBKBP1, CRYM, SLAIN2, SPRED1, TPSAB1, MYO7A, TTC4, KIAA1143, TRANK1, MLLT11,
TERF2IP, CNOT6L, HYCC2, MBNL3, GTF2H5, DCLRE1B, FOXO3, SNU13, SS18, FAM53B, UBXN1, ZNF384, KHDRBS1, ITSN2, ACYP2, SASH3, GSDMD, PAK2, LENG1, PUS7L, HMGN4, DPF2, SKA3, GRB2, ZBTB48,
ITGA4, PTPN18, TMA7, TBC1D22B, NHERF1, PTPN7, PER3, ZNF653, IRF5, ATXN2L, SP3, USP4, SNRPC, ATP5IF1, TMEM263, CLINT1, C16orf86, RBPMS2, CHMP5, YY1, SEPHS1, BRD4, IKBKG, RABEP1, ALX1,
DBI, ALDOC, KRI1, MLLT10, KCTD20, LSM4, RAB3IL1, UBAP1, ASXL3, EIPR1, CDKN2AIP, TBC1D8B, RPS12, MAGI1, PRG2, BCORL1, GRWD1, ACYP1, DOK3, SLAIN1, BUD13, UBA52, TBPL1, HNRNPD, MCRIP1,
CA2, TJAP1, GOLGA8H, RBM12, AKAP19, ARL6IP4, DNAJC6, SUMO3, TTC1, CA13, E2F5, FXN, SSBP3, SRSF4, ZNHIT3, RPS6KB2, HAUS6, CAMK1D, PPP3R2, CDKN2C, AK2, CREB1, CMPK2, CRKL, POLR3K,
EIF4B, SIK3, ENOX1, DPF3, FAM53C, DNAJC12, MACF1, HSH2D, DLGAP4, PKNOX1, GOLGA8O, LYN, TNNC2, DUSP23, TBCEL, EME1, PIN4, BLOC1S5, DCAF7, AIMP1, BCAS2, RGS14, PRDX1, RRP15, CRYBB1,
GATA1, WIPF1, TAF10, PPP1R14B, RNASE2, BLNK, ZNF768, NDUFA2, ARHGEF1, NOLC1, CPAP, CCDC28B, HNRNPDL, ERG, DNAJC2, SYNJ1, MPLKIP, ADAMTSL4, TLK2, NFATC4, RPE, NPC1L1, RNF126, NRGN, ZNF706,
HABP2, RILPL2, PPM1H, CAPZA1, ZNF692, YBX1, PSD4, DNAH3, COA7, PFDN5, AKAP8L, CEP250, PAN3, CFAP418, FABP5, CTSS, STXBP5, PHACTR2, RNF214, SIRAL1, GPANK1, NFE2, CAMK1, CLNS1A, PDLIM1,
LEO1, POU2F1, USP48, ZFAND3, C5orf24, NSMCE2, PELI2, VPS39, STAT5B, CA3, CCDC150, ZBTB44, ALYREF, PIK3AP1, WDR74, SPI1, TBC1D12, PPP1R14A, PDGFD, INPP5B, C2CD2L, LYSMD2, BLOC1S4, FHL3, ZBTB24,
MBD2, SHANK3, CAPG, STAP1, PPP5C, UCHL3, GATD1, APOBR, PPP1R27, WAS, TNIP1, UROD, MPL, MRPL12, INO80B, EIF1AD, MEF2C, SCNM1, PARVG, TYW2, INO80C, C12orf57, CYBB, FAF1, CRTC2,
ZNF646, ADAT2, TMEFF1, ACIN1, ARHGEF2, MEAF6, ZNF227, ANP32A, RILP, SDE2, PBX1, ATXN7L3, ZNF385A, ITGA2B, SMARCAL1, KDM6B, BKGD, HPS1, EXT1, GOLGA8Q, PDCD4, SUPT4H1, TPD52, EEF1B2, KLF16,
STAM, CBFA2T3, CGGBP1, PPP1R9A, MAT2B, SIGLEC6, GSE1, PELI3, FIP1L1, ARHGEF6, DDAH2, STK10, ATP5F1D, POC1B, CCDC12, PSIP1, PHF23, NCOA1, SCLY, LCP2, VBP1, RABIF, WBP4, NDUFS6, PTGDS,
BBC3, SEMA4A, CEP85, NCOA7, SMYD5, PGAP6, HMGB2, SHFL, BCL10, OSBPL6, MEX3B, CCDC43, PRDX5, PRDM15, CHURC1, TYROBP, LSM5, HPGD, SF1, FLI1, MAX, DR1, PIH1D1, ACP1, UBE2NL,
RBBP4, LZIC, SERPINB10, NT5C, PARK7, ZC3H6, BABAM1, FSAF1, LUC7L2, EIF1AX, CHTF8, EFL1, PCNT, CSTF2T, R3HDM2, ZNF385B, PPM1A, ANKRD10, EIF4EBP1, SNAI2, PRMT2IP, FYRD1, CENPC, HDGFL3, UPF2,
PPIH, LIMS1, MLST8, TNS1, PPIL3, ING5, ARID3B, TAB3, PRR3, LDLRAD3, GMFG, MLIP, ERH, RBM38, SH3BP2, THOC3, ST13, CCDC86, ACTR8, BANK1, SYF2, PCYT1A, DAZAP2, ZNF787, STRA13,
AIF1, FKBP1A, MED28, PICALM, SSBP4, STK35, CARD9, LLPH, CASC3, PHACTR4, CYTL1, ZYX, VRK1, EIF3J, PHF5A, CAAP1, FKBPL, PECAM1, SVBP, VTN, MTRFR, TXN2, S100A4, TNRC6C, N4BP2,
RBM42, HNRNPA3, IKZF5, NOS1AP, FAU, PYM1, SART3, CD33, VASP, BOLA2, HMGN5, BID, ETS1, CBL, TSHZ1, GATAD2B, PSMA5, PEAR1, MTSS2, PPTC7, EAF1, LAP3, BLTP1, FLYWCH2, UBE2B,
ESS2, IGF2BP1, R3HDM1, CBFB, CITED2, UBQLN4, DUT, CABIN1, MYL12A, PKN1, ZEB2, NHEJ1, MRPL40, RPS21, HCLS1, BAG1, CNTNAP2, STIP1, HMG20A, C3orf38, ENPP4, BTF3, ENO1, NUDT4, PLG,
RCHY1, CD2AP, AIP, CCDC97, GGACT, RGS18, SSB, DPY30, RCC1, MAN2C1, ARRB2, CMPK1, CYP3A4, GART, PCDHGA10, TSC2, FUBP1, TIE1, HAUS7, RAPGEF6, RGS10, PFN1, MEIS1, RBM8A, PNPO,
FES, POLR2C, TRAF3IP3, PAXBP1, ARHGEF10L, GRIPAP1, ASNSD1, MBTPS1, TANK, LIMD2, RYBP, NALCN, PFDN2, TPI1, MYL4, SPC24, HMGB1, FIZ1, PLEK, PLPPR3, TOE1, ILKAP, ELAPOR2, MPI, IKZF3,
U2AF1, DDI2, FLT3, ENSA, HOXB4, ZC3H4, PPIF, RFX5, NDUFV3, SNAP23, AAMP, TCEANC2, LSM7, C1orf50, FAM221A, BTF3L4, DIAPH1, UPF3A, UBE2N, PARD3B, GMEB1, GRAP2, EWSR1, LTF, PRRC2C,
TATDN1, C16orf54, DCTD, HMGN1, FHOD1, NOSTRIN, RHAG, IRAK4, PCYT1B, HNRNPAB, NAF1
